somatic recombination of immunoglobulin gene segments (GO:0016447)
Homo sapiens, miEAA, GO Annotations indirect mature

microRNAs (123):
hsa-let-7f-1-3p, hsa-let-7b-3p, hsa-miR-106a-5p, hsa-miR-26a-5p, hsa-miR-7161-5p, hsa-miR-4735-5p, hsa-miR-939-3p, hsa-miR-302e, hsa-miR-33a-3p, hsa-miR-4742-3p, hsa-miR-632, hsa-miR-5590-3p, hsa-miR-7-5p, hsa-miR-373-3p, hsa-miR-101-3p, hsa-miR-520h, hsa-miR-20b-5p, hsa-miR-7849-3p, hsa-miR-23b-5p, hsa-miR-1913, hsa-miR-6833-3p, hsa-miR-590-3p, hsa-miR-7107-5p, hsa-miR-372-3p, hsa-miR-520c-3p,
hsa-miR-4753-3p, hsa-miR-520e-3p, hsa-miR-6872-3p, hsa-miR-6864-5p, hsa-miR-3179, hsa-miR-8087, hsa-miR-6755-3p, hsa-miR-142-5p, hsa-miR-98-3p, hsa-miR-4427, hsa-miR-300, hsa-miR-6742-3p, hsa-miR-6783-3p, hsa-miR-498-5p, hsa-miR-381-3p, hsa-miR-193b-3p, hsa-miR-4743-3p, hsa-miR-3159, hsa-miR-3163, hsa-miR-561-3p, hsa-miR-324-3p, hsa-miR-6809-3p, hsa-miR-4693-5p, hsa-miR-7111-3p, hsa-miR-4475,
hsa-miR-892a, hsa-miR-548at-5p, hsa-miR-3120-5p, hsa-miR-4659b-3p, hsa-miR-4635, hsa-miR-4680-3p, hsa-miR-345-5p, hsa-miR-93-5p, hsa-miR-6787-3p, hsa-miR-520b-3p, hsa-miR-3686, hsa-miR-4789-5p, hsa-miR-520g-3p, hsa-miR-5187-3p, hsa-miR-1246, hsa-miR-155-5p, hsa-miR-1185-2-3p, hsa-miR-1185-1-3p, hsa-miR-6126, hsa-miR-409-3p, hsa-let-7a-3p, hsa-miR-302d-3p, hsa-miR-4318, hsa-miR-383-5p, hsa-miR-324-5p,
hsa-miR-92b-3p, hsa-miR-4775, hsa-miR-326, hsa-miR-1224-3p, hsa-miR-4288, hsa-miR-21-5p, hsa-miR-106b-5p, hsa-miR-1234-3p, hsa-miR-18a-3p, hsa-miR-16-5p, hsa-miR-1231, hsa-miR-183-5p, hsa-miR-23a-5p, hsa-miR-520d-3p, hsa-miR-4768-5p, hsa-miR-145-5p, hsa-miR-5694, hsa-miR-23b-3p, hsa-miR-192-5p, hsa-miR-1-3p, hsa-miR-186-3p, hsa-miR-302b-3p, hsa-miR-6888-3p, hsa-miR-4659a-3p, hsa-miR-484,
hsa-miR-20a-5p, hsa-miR-150-5p, hsa-miR-215-5p, hsa-miR-548u, hsa-miR-526b-3p, hsa-miR-17-5p, hsa-miR-6852-5p, hsa-miR-615-3p, hsa-miR-216b-3p, hsa-miR-1250-3p, hsa-miR-7515, hsa-miR-153-5p, hsa-miR-302c-3p, hsa-miR-1343-3p, hsa-miR-877-3p, hsa-miR-196b-5p, hsa-miR-3182, hsa-miR-519d-3p, hsa-miR-15a-5p, hsa-let-7f-2-3p, hsa-miR-302a-3p, hsa-miR-520a-3p, hsa-miR-4666a-3p
